# G-402

Organism: Homo sapiens
Source: Harmonizome dataset COSMIC Cell Line Gene Mutation Profiles
Set type: cell line
Association: gene-cell line associations by mutation of gene in cell line
Measurement: gene mutation by data aggregation

A human cell line derived from some renal leiomyeloblastoma (Experimental Factor Ontology, EFO_0002180)

Genes (324):
UGT2A1, OR1A2, NLRP3, ELOA3P, IL17RA, THOC5, MYH8, IGSF9B, RP1L1, HACL2, NLK, IFFO1, IL25, PPEF2, FMN1, SIAH2, ADGRF3, CATSPERG, PDZRN3, POLH, SGO2, LAMB4, RPS6KA1, ACSM2A, TTC21B,
TPPP3, SLC22A2, AP3D1, ARHGEF26, DAAM2, IGSF3, R3HCC1, MED13, SPATA13, PPP1R1B, SPTB, AK3, ZBTB47, MYH13, FAM178B, RTL1, SPR, SRSF10, TMEM175, ADGRA3, KCNH5, KANK1, DTWD2, NF1, PCDH9,
SMC6, SOX4, FAM90A20, ELP5, SLC2A5, ADH1A, AIRE, ZMYND19, TENM4, E2F8, FAT3, GNG10, LAMA4, ZNF423, ASB7, CDHR5, CA6, CTU2, OR5T1, SOX13, AHNAK, KDM4C, WNK2, NACA, MAP1A,
SACK1D, EFTUD2, SLC12A1, TNS1, CACNG4, KLHL5, SSTR4, ZNF26, ZC3HAV1, DOCK10, RAD54B, TAS2R39, OTUD4, SYNE1, GCC2, CHMP2A, NID1, CAMSAP1, PGLYRP4, RYR3, PDLIM1, P4HB, ACTR5, CYP2A6, SRRM2,
SEMA6C, PDE6B, ATP2C2, SPTBN4, NLRC5, IHO1, PPP1R12C, CACNA1S, TNFRSF13B, PES1, GPHRA, WDFY2, APOA4, SCRIB, RALGDS, TUBB2B, DNAJC5G, HRNR, RFLNB, HOXA4, TNK2, TPTE, MYH10, ZNF839, NIPSNAP1,
FGD2, USP41P, AKNA, CSMD3, CNN1, ERVW-1, SSC5D, DYRK4, PRB3, ZNF318, POLI, CLPTM1, TP53BP1, SLC26A1, DOCK8, TRPM3, TRMT10B, IGDCC4, CD80, CEP170B, PKN1, TRIM32, SYT9, KIF5C, BICD2,
KIAA1671, ERMP1, ANKRD13C-DT, DNAH7, ZDHHC21, GPR162, SLC49A3, MAML3, IMPDH2, ZNF778, SLC5A9, TTN, SBNO1, ITPKB, HIVEP3, SMARCC2, OR4B1, ERRFI1, PARM1, DNAJA3, ALDH1A2, NUP188, ZNF430, SLC26A6, RTKN,
SH2D3C, PAK6, CEL, DNAH2, PIP5K1B, OR4D2, TDRD6, CHRNA4, DSC1, PCSK1, TXNDC9, ZNF45, PPM1E, UBE2I, MYO10, GPR52, COL22A1, MYH11, ARID5B, USP10, NPFFR2, AGXT2, RFX6, NAAA, FHIP1B,
TCIRG1, COL23A1, UCKL1, AVIL, PDE7B, B3GALT4, MED23, MAP4K1, MAST2, OR2T3, HEATR5A, USP25, PHRF1, ASZ1, DAGLA, RASGEF1C, TAS2R46, USF3, USP47, ZNF185, IGSF10, FREM3, HMCN1, SEC24C, KRTAP4-6,
TCP10L3, GUCY2C, LAPTM5, ITGB8, BOD1L1, PARP4, CCDC34, MAN1A1, DLK1, CALD1, ZBTB46, IFNA10, SPHKAP, GRIK1, SPTLC2, KCNJ5, RSPH3, SETBP1, ZNF285, RSAD1, SSNA1, LRRC23, CCR4, TNFRSF10C, PTPRR,
NMS, UTP15, KIF3B, ADH7, PHLDA1, TBC1D1, ZNF396, FAM193B, OR6C4, LRRC40, SPATA20, TRIM22, TPSG1, LTA, DELEC1, AHNAK2, MTCL1, GUCY1A2, PKD1L2, MTERF3, CACNA1I, CCDC180, SLC22A24, PLB1, PADI2,
WDR1, LRRN3, KCNJ6, ADCK1, OTULINL, STAU1, KDR, CFAP46, CCDC93, TACR3, ACP2, H4C5, TDO2, KYAT1, DNAJC25-GNG10, RTEL1, ABHD15, DACT2, ZNF280D, CEP104, CCT5, IFT20, ZNF787, MAGI2, TLN1,
OSBP2, NT5E, CDC42BPB, ANK2, USP54, SERHL2, DGKI, SERPINA11, PCLO, FNIP1, NLRP12, PASK, FAM131A, MYEOV, DDX50, LMO7, DNAH3, SERBP1, ANKRD17, CGB1, DHRS4L2, NOTCH2NLA, PRR14L, MTHFR
